regulation of ferrochelatase activity (GO:0010722)
Homo sapiens, miEAA, GO Annotations indirect mature

microRNAs (108):
hsa-miR-6082, hsa-miR-1827, hsa-miR-7153-3p, hsa-miR-6878-3p, hsa-miR-199a-3p, hsa-miR-936, hsa-miR-212-5p, hsa-miR-6866-5p, hsa-miR-506-3p, hsa-miR-4664-5p, hsa-miR-3165, hsa-let-7d-5p, hsa-miR-6741-3p, hsa-miR-3934-5p, hsa-miR-5692c, hsa-miR-658, hsa-miR-7158-3p, hsa-miR-559, hsa-miR-1224-3p, hsa-miR-663a, hsa-miR-4757-5p, hsa-miR-6812-5p, hsa-miR-3662, hsa-miR-145-5p, hsa-miR-30d-3p,
hsa-let-7i-5p, hsa-miR-6744-3p, hsa-miR-4726-3p, hsa-miR-3665, hsa-let-7b-5p, hsa-miR-6819-5p, hsa-miR-5692b, hsa-miR-98-5p, hsa-miR-640, hsa-miR-124-3p, hsa-miR-619-5p, hsa-miR-3129-5p, hsa-miR-2681-5p, hsa-miR-4458, hsa-miR-8056, hsa-miR-4638-5p, hsa-miR-589-5p, hsa-miR-4284, hsa-miR-650, hsa-miR-1193, hsa-miR-6787-5p, hsa-let-7c-5p, hsa-miR-522-3p, hsa-miR-222-5p, hsa-miR-6890-3p,
hsa-miR-6808-5p, hsa-let-7g-5p, hsa-miR-369-3p, hsa-miR-545-5p, hsa-miR-30a-3p, hsa-miR-30e-3p, hsa-miR-1908-5p, hsa-miR-6506-5p, hsa-miR-193b-5p, hsa-miR-500b-3p, hsa-miR-4651, hsa-miR-100-5p, hsa-miR-378a-5p, hsa-miR-1307-3p, hsa-miR-935, hsa-miR-6131, hsa-let-7e-5p, hsa-miR-411-5p, hsa-miR-4736, hsa-miR-940, hsa-miR-3612, hsa-miR-199b-3p, hsa-miR-203b-3p, hsa-miR-202-3p, hsa-miR-6790-3p,
hsa-miR-4738-3p, hsa-miR-370-5p, hsa-miR-6737-5p, hsa-miR-1270, hsa-miR-374a-5p, hsa-miR-4500, hsa-miR-620, hsa-miR-624-3p, hsa-miR-299-3p, hsa-miR-8066, hsa-miR-374b-5p, hsa-miR-1304-3p, hsa-miR-764, hsa-miR-6821-3p, hsa-miR-4772-3p, hsa-miR-6747-5p, hsa-miR-4740-3p, hsa-let-7f-5p, hsa-miR-6893-5p, hsa-miR-3663-5p, hsa-miR-342-5p, hsa-miR-4635, hsa-miR-6742-5p, hsa-miR-519d-5p, hsa-miR-1252-3p,
hsa-miR-6778-3p, hsa-miR-608, hsa-let-7a-5p, hsa-miR-4680-5p, hsa-miR-6813-3p, hsa-miR-4536-5p, hsa-miR-548c-3p, hsa-miR-125a-3p
